p0005
Homo sapiens, Harmonizome dataset GeneRIF Biological Term Annotations

Set type: biological term
Association: gene-biological term associations from literature-supported statements describing functions of genes
Measurement: association by literature curation

Genes (21):
- TIMP2 (TIMP metallopeptidase inhibitor 2)
- HLA-DPB1 (major histocompatibility complex, class II, DP beta 1)
- RUNX2 (RUNX family transcription factor 2)
- COL11A2 (collagen type XI alpha 2 chain)
- SMPD1 (sphingomyelin phosphodiesterase 1)
- MYH9 (myosin heavy chain 9)
- CD7 (CD7 molecule)
- BCL2 (BCL2 apoptosis regulator)
- SLC1A3 (solute carrier family 1 member 3)
- GSTO1 (glutathione S-transferase omega 1)
- HOXA9 (homeobox A9)
- APOE (apolipoprotein E)
- KDM5A (lysine demethylase 5A)
- ERBB2 (erb-b2 receptor tyrosine kinase 2)
- KDM3B (lysine demethylase 3B)
- DAZL (deleted in azoospermia like)
- ZP4 (zona pellucida glycoprotein 4)
- BDNF (brain derived neurotrophic factor)
- TP53 (tumor protein p53)
- ZP3 (zona pellucida glycoprotein 3)
- ACE (angiotensin I converting enzyme)
